Organism: Schizosaccharomyces pombe
Source: PomBase single-locus phenotype annotations (part 2 of 2)

Genes whose perturbation gives this phenotype, continued:
- cmk1: cmk1delta (deletion, cell growth assay) PMID:37787768
- coa3: coa3delta (deletion, cell growth assay) PMID:37787768
- rps2801: rps2801delta (deletion, cell growth assay) PMID:37787768
- irc6: irc6delta (deletion, cell growth assay) PMID:37787768
- pik3: pik3delta (deletion, cell growth assay) PMID:37787768
- rps1401: rps1401delta (deletion, cell growth assay) PMID:37787768
- vps1301: vps1301delta (deletion, cell growth assay) PMID:37787768
- mal1: mal1delta (deletion, cell growth assay) PMID:37787768
- sep1: sep1delta (deletion, cell growth assay) PMID:37787768
- tea4: tea4delta (deletion, cell growth assay) PMID:37787768
- cbf11: cbf11delta (deletion, cell growth assay) PMID:37787768
- rnf13: rnf13delta (deletion, cell growth assay) PMID:37787768
- hos2: hos2delta (deletion, cell growth assay) PMID:37787768
- syo2: syo2delta (deletion, cell growth assay) PMID:37787768
- dsc4: dsc4delta (deletion, cell growth assay) PMID:37787768
- gap1: gap1delta (deletion, cell growth assay) PMID:37787768
- fis1 (protein Fis1): fis1delta (deletion, cell growth assay) PMID:37787768
- pdc201 (pyruvate decarboxylase): pdc201delta (deletion, cell growth assay) PMID:37787768
- ksp1: ksp1delta (deletion, cell growth assay) PMID:37787768
- nrk1: nrk1delta (deletion, cell growth assay) PMID:37787768
- mtq2: mtq2delta (deletion, cell growth assay) PMID:37787768
- SPOM_SPAPB1A10.08: SPAPB1A10.08delta (deletion, cell growth assay) PMID:37787768
- med6: med6delta (deletion, cell growth assay) PMID:37787768
- SPOM_SPAC3F10.12C: SPAC3F10.12cdelta (deletion, cell growth assay) PMID:37787768
- rpl3202: rpl3202delta (deletion, cell growth assay) PMID:37787768
- sod2: sod2delta (deletion, cell growth assay) PMID:37787768
- lub1: lub1delta (deletion, cell growth assay) PMID:37787768
- pmp3: pmp3delta (deletion, cell growth assay) PMID:37787768
- tup11: tup11delta (deletion, cell growth assay) PMID:37787768
- est1: est1delta (deletion, cell growth assay) PMID:37787768
- rho2: rho2delta (deletion, cell growth assay) PMID:37787768
- SPOM_SPBC18E5.14C: SPBC18E5.14cdelta (deletion, cell growth assay) PMID:37787768
- erd2: erd2delta (deletion, cell growth assay) PMID:37787768
- air1: air1delta (deletion, cell growth assay) PMID:37787768
- coq9 (ubiquinone biosynthesis protein Coq9): coq9delta (deletion, cell growth assay) PMID:37787768
- swd1: swd1delta (deletion, cell growth assay) PMID:37787768
- brl2: brl2delta (deletion, cell growth assay) PMID:37787768
- ssl1: ssl1delta (deletion, cell growth assay) PMID:37787768
- red1: red1delta (deletion, cell growth assay) PMID:37787768
- alp14: alp14delta (deletion, cell growth assay) PMID:37787768
- ecl3: ecl3delta (deletion, cell growth assay) PMID:37787768
- SPOM_SPBC28F2.05C (xylose and arabinose reductase): SPBC28F2.05cdelta (deletion, cell growth assay) PMID:37787768
- rpl1702: rpl1702delta (deletion, cell growth assay) PMID:37787768
- pep3: pep3delta (deletion, cell growth assay) PMID:37787768
- rbd2: rbd2delta (deletion, cell growth assay) PMID:37787768
- pxl1: pxl1delta (deletion, cell growth assay) PMID:37787768
- tos4: tos4delta (deletion, cell growth assay) PMID:37787768
- ubx3: ubx3delta (deletion, cell growth assay) PMID:37787768
- csc4: csc4delta (deletion, cell growth assay) PMID:37787768
- SPOM_SPAC1B3.01C: SPAC1B3.01cdelta (deletion, cell growth assay) PMID:37787768
- vps8: vps8delta (deletion, cell growth assay) PMID:37787768
- cmr2: cmr2delta (deletion, cell growth assay) PMID:37787768
- wis4: wis4delta (deletion, cell growth assay) PMID:37787768
- hmt2: hmt2delta (deletion, cell growth assay) PMID:37787768
- rpp102: rpp102delta (deletion, cell growth assay) PMID:37787768
- gpp74: gpp74delta (deletion, cell growth assay) PMID:37787768
- ppr2: ppr2delta (deletion, cell growth assay) PMID:37787768
- thi4 (bifunctional thiamine-phosphate dipyrophosphorylase/hydroxyethylthiazole kinase): thi4delta (deletion, cell growth assay) PMID:37787768
- gem1: gem1delta (deletion, cell growth assay) PMID:37787768
- sdh3: sdh3delta (deletion, cell growth assay) PMID:37787768
- mrs3 (mitochondrial iron ion transporter): mrs3delta (deletion, cell growth assay) PMID:37787768
- eme1: eme1delta (deletion, cell growth assay) PMID:37787768
- coq12: coq12delta (deletion, cell growth assay) PMID:37787768
- lsb4: lsb4delta (deletion, cell growth assay) PMID:37787768
- rnf10: rnf10delta (deletion, cell growth assay) PMID:37787768
- myo52 (myosin type V): myo52delta (deletion, cell growth assay) PMID:37787768
- SPOM_SPAC823.09C: SPAC823.09cdelta (deletion, cell growth assay) PMID:37787768
- hse1: hse1delta (deletion, cell growth assay) PMID:37787768
- mmb1: mmb1delta (deletion, cell growth assay) PMID:37787768
- fio1: fio1delta (deletion, cell growth assay) PMID:37787768
- mub1: mub1delta (deletion, cell growth assay) PMID:37787768
- pcf1 (histone H3-H4 chaperone, CAF assembly factor (CAF-1) complex subunit A Pcf1): pcf1delta (deletion, cell growth assay) PMID:37787768
- mid1: mid1delta (deletion, cell growth assay) PMID:37787768
- SPOM_SPCC594.02C: SPCC594.02cdelta (deletion, cell growth assay) PMID:37787768
- SPOM_SPBC1604.12: SPBC1604.12delta (deletion, cell growth assay) PMID:37787768
- atp10: atp10delta (deletion, cell growth assay) PMID:37787768
- trm140: trm140delta (deletion, cell growth assay) PMID:37787768
- cyk3: cyk3delta (deletion, cell growth assay) PMID:37787768
- rpl1202: rpl1202delta (deletion, cell growth assay) PMID:37787768
- cho2: cho2delta (deletion, cell growth assay) PMID:37787768
- syt22 (guanyl-nucleotide exchange factor): syt22delta (deletion, cell growth assay) PMID:37787768
- rmn1: rmn1delta (deletion, cell growth assay) PMID:37787768
- siw14: siw14delta (deletion, cell growth assay) PMID:37787768
- SPOM_SPBC1198.03C: SPBC1198.03cdelta (deletion, cell growth assay) PMID:37787768
- sdg1: sdg1delta (deletion, cell growth assay) PMID:37787768
- coa2: coa2delta (deletion, cell growth assay) PMID:37787768
- aha1: aha1delta (deletion, cell growth assay) PMID:37787768
- mtf2: mtf2delta (deletion, cell growth assay) PMID:37787768
- asp1: asp1delta (deletion, cell growth assay) PMID:37787768
- nop52: nop52delta (deletion, cell growth assay) PMID:37787768
- whi2: whi2delta (deletion, cell growth assay) PMID:37787768
- mrf1: mrf1delta (deletion, cell growth assay) PMID:37787768
- mug62: mug62delta (deletion, cell growth assay) PMID:37787768
- sdh8: sdh8delta (deletion, cell growth assay) PMID:37787768
- ppr7: ppr7delta (deletion, cell growth assay) PMID:37787768
- git1: git1delta (deletion, cell growth assay) PMID:37787768
- pka1: pka1delta (deletion, cell growth assay) PMID:37787768
- cwf21: cwf21delta (deletion, cell growth assay) PMID:37787768
- cid12: cid12delta (deletion, cell growth assay) PMID:37787768
- nap1: nap1delta (deletion, cell growth assay) PMID:37787768
- ime4: ime4delta (deletion, cell growth assay) PMID:37787768
- snf5: snf5delta (deletion, cell growth assay) PMID:37787768
- meu23: meu23delta (deletion, cell growth assay) PMID:37787768
- ipk1: ipk1delta (deletion, cell growth assay) PMID:37787768
- spn4 (septin Spn4): spn4delta (deletion, cell growth assay) PMID:37787768
- dad1: dad1delta (deletion, cell growth assay) PMID:37787768
- vps25: vps25delta (deletion, cell growth assay) PMID:37787768
- ctr4: ctr4delta (deletion, cell growth assay) PMID:37787768
- cpc2: cpc2delta (deletion, cell growth assay) PMID:37787768
- wbp4: wbp4delta (deletion, cell growth assay) PMID:37787768
- jac1: jac1delta (deletion, cell growth assay) PMID:37787768
- alp7: alp7delta (deletion, cell growth assay) PMID:37787768
- uap1: uap1delta (deletion, cell growth assay) PMID:37787768
- mms2: mms2delta (deletion, cell growth assay) PMID:37787768
- ggt2: ggt2delta (deletion, cell growth assay) PMID:37787768
- SPOM_SPBC428.10: SPBC428.10delta (deletion, cell growth assay) PMID:37787768
- pet2: pet2delta (deletion, cell growth assay) PMID:37787768
- tit1: tit1delta (deletion, cell growth assay) PMID:37787768
- gos1: gos1delta (deletion, cell growth assay) PMID:37787768
- pas1: pas1delta (deletion, cell growth assay) PMID:37787768
- hrr1: hrr1delta (deletion, cell growth assay) PMID:37787768
- SPOM_SPAC458.02C: SPAC458.02cdelta (deletion, cell growth assay) PMID:37787768
- pfl8: pfl8delta (deletion, cell growth assay) PMID:37787768
- rcf2: rcf2delta (deletion, cell growth assay) PMID:37787768
- imt1: imt1delta (deletion, cell growth assay) PMID:37787768
- ght8: ght8delta (deletion, cell growth assay) PMID:37787768
- ppr1: ppr1delta (deletion, cell growth assay) PMID:37787768
- his2: his2delta (deletion, cell growth assay) PMID:37787768
- pcl1: pcl1delta (deletion, cell growth assay) PMID:37787768
- mrpl50 (protein Mrpl50): mrpl50delta (deletion, cell growth assay) PMID:37787768
- rmt3 (ribosomal protein arginine N-methyltransferase Rmt3): rmt3delta (deletion, cell growth assay) PMID:37787768
- mbx1 (DNA-binding transcription factor, MADS-box Mbx1): mbx1delta (deletion, cell growth assay) PMID:37787768
- tea1: tea1delta (deletion, cell growth assay) PMID:37787768
- SPOM_SPBC2A9.14: SPBC2A9.14delta (deletion, cell growth assay) PMID:37787768
- cph1: cph1delta (deletion, cell growth assay) PMID:37787768
- dph3: dph3delta (deletion, cell growth assay) PMID:37787768
- rad55: rad55delta (deletion, cell growth assay) PMID:37787768
- png2: png2delta (deletion, cell growth assay) PMID:37787768
- ade5: ade5delta (deletion, cell growth assay) PMID:37787768
- pex19: pex19delta (deletion, cell growth assay) PMID:37787768
- sxa1: sxa1delta (deletion, cell growth assay) PMID:37787768
- met11: met11delta (deletion, cell growth assay) PMID:37787768
- SPOM_SPAC607.02C: SPAC607.02cdelta (deletion, cell growth assay) PMID:37787768
- myo1: myo1delta (deletion, cell growth assay) PMID:37787768
- srs2: srs2delta (deletion, cell growth assay) PMID:37787768
- mat3-Mi (mating type M-specific polypeptide Mi at silenced MAT3 locus): mat3-Midelta (deletion, cell growth assay) PMID:37787768
- SPOM_SPAC13C5.05C: SPAC13C5.05cdelta (deletion, cell growth assay) PMID:37787768
- uri1: uri1delta (deletion, cell growth assay) PMID:37787768
- aim22: aim22delta (deletion, cell growth assay) PMID:37787768
- sal3: sal3delta (deletion, cell growth assay) PMID:37787768
- trx1: trx1delta (deletion, cell growth assay) PMID:37787768
- pdr16: pdr16delta (deletion, cell growth assay) PMID:37787768
- msy1: msy1delta (deletion, cell growth assay) PMID:37787768
- cho1: cho1delta (deletion, cell growth assay) PMID:37787768
- swd22: swd22delta (deletion, cell growth assay) PMID:37787768
- frp2: frp2delta (deletion, cell growth assay) PMID:37787768
- fab1 (1-phosphatidylinositol-3-phosphate 5-kinase Fab1): fab1delta (deletion, cell growth assay) PMID:37787768
- sec28: sec28delta (deletion, cell growth assay) PMID:37787768
- dap1: dap1delta (deletion, cell growth assay) PMID:37787768
- rbm8: rbm8delta (deletion, cell growth assay) PMID:37787768
- ubp15: ubp15delta (deletion, cell growth assay) PMID:37787768
- gcs2: gcs2delta (deletion, cell growth assay) PMID:37787768
- alg6 (glucosyltransferase Alg6): alg6delta (deletion, cell growth assay) PMID:37787768
- mde4: mde4delta (deletion, cell growth assay) PMID:37787768
- efc25: efc25delta (deletion, cell growth assay) PMID:37787768
- dcw1: dcw1delta (deletion, cell growth assay) PMID:37787768
- atg24: atg24delta (deletion, cell growth assay) PMID:37787768
- atd1: atd1delta (deletion, cell growth assay) PMID:37787768
- prz1: prz1delta (deletion, cell growth assay) PMID:37787768
- osh41: osh41delta (deletion, cell growth assay) PMID:37787768
- mmp2 (endopeptidase catalytic subunit): mmp2delta (deletion, cell growth assay) PMID:37787768
- SPOM_SPCC1450.12: SPCC1450.12delta (deletion, cell growth assay) PMID:37787768
- SPOM_SPCC622.01C: SPCC622.01cdelta (deletion, cell growth assay) PMID:37787768
- erp2 (COPII-coated vesicle-associated protein Erp2/3/4): erp2delta (deletion, cell growth assay) PMID:37787768
- mug65: spo73delta (deletion, cell growth assay) PMID:37787768
- ssn6: ssn6delta (deletion, cell growth assay) PMID:37787768
- toe3: toe3delta (deletion, cell growth assay) PMID:37787768
- npr2: npr2delta (deletion, cell growth assay) PMID:37787768
- vps45: vps45delta (deletion, cell growth assay) PMID:37787768
- ght5: ght5delta (deletion, cell growth assay) PMID:37787768
- sti1: sti1delta (deletion, cell growth assay) PMID:37787768
- SPOM_SPBC365.16: SPBC365.16delta (deletion, cell growth assay) PMID:37787768
- rpn1302: rpn1302delta (deletion, cell growth assay) PMID:37787768
- vps20: vps20delta (deletion, cell growth assay) PMID:37787768
- SPOM_SPAC9G1.07: SPAC9G1.07delta (deletion, cell growth assay) PMID:37787768
- SPOM_SPAC3H1.06C: SPAC3H1.06cdelta (deletion, cell growth assay) PMID:37787768
- cor1: cor1delta (deletion, cell growth assay) PMID:37787768
- psg1: psg1delta (deletion, cell growth assay) PMID:37787768
- pph3: pph3delta (deletion, cell growth assay) PMID:37787768
- pck2: pck2delta (deletion, cell growth assay) PMID:37787768
- alg8: alg8delta (deletion, cell growth assay) PMID:37787768
- cox13 (cytochrome c oxidase subunit VIa): cox13delta (deletion, cell growth assay) PMID:37787768
- kap111: kap111delta (deletion, cell growth assay) PMID:37787768
- SPOM_SPBP23A10.11C (circularly permuted 1,3-beta-glucanase): SPBP23A10.11cdelta (deletion, cell growth assay) PMID:37787768
- cid14: cid14delta (deletion, cell growth assay) PMID:37787768
- ubc6: ubc6delta (deletion, cell growth assay) PMID:37787768
- ivn1: ivn1delta (deletion, cell growth assay) PMID:37787768
- SPOM_SPBC1861.05: SPBC1861.05delta (deletion, cell growth assay) PMID:37787768
- ogm4: ogm4delta (deletion, cell growth assay) PMID:37787768
- yta12: yta12delta (deletion, cell growth assay) PMID:37787768
- hpz2: hpz2delta (deletion, cell growth assay) PMID:37787768
- ypa2: ypa2delta (deletion, cell growth assay) PMID:37787768
- atp3: atp3delta (deletion, cell growth assay) PMID:37787768
- upf3: upf3delta (deletion, cell growth assay) PMID:37787768
- fhn1: fhn1delta (deletion, cell growth assay) PMID:37787768
- mus7: mus7delta (deletion, cell growth assay) PMID:37787768
- atp23: atp23delta (deletion, cell growth assay) PMID:37787768
- pgl1 (6-phosphogluconolactonase): pgl1delta (deletion, cell growth assay) PMID:37787768
- bch1 (ChAPs family protein): bch1delta (deletion, cell growth assay) PMID:37787768
- csx1: csx1delta (deletion, cell growth assay) PMID:37787768
- SPOM_SPBC25B2.10: cru1delta (deletion, cell growth assay) PMID:37787768
- apl4: apl4delta (deletion, cell growth assay) PMID:37787768
- tsr401: tsr401delta (deletion, cell growth assay) PMID:37787768
- SPOM_SPBPB10D8.01: SPBPB10D8.01delta (deletion, cell growth assay) PMID:37787768
- arg4: arg4delta (deletion, cell growth assay) PMID:37787768
- nro1: nro1delta (deletion, cell growth assay) PMID:37787768
- ace2 (DNA-binding transcription factor Ace2): ace2delta (deletion, cell growth assay) PMID:37787768
- mga2: mga2delta (deletion, cell growth assay) PMID:37787768
- fkh2: fkh2delta (deletion, cell growth assay) PMID:37787768
- spd2: spd2delta (deletion, cell growth assay) PMID:37787768
- emc6 (protein Emc6): emc6delta (deletion, cell growth assay) PMID:37787768
- rps1202: rps1202delta (deletion, cell growth assay) PMID:37787768
- scs2: scs2delta (deletion, cell growth assay) PMID:37787768
- dsc3: dsc3delta (deletion, cell growth assay) PMID:37787768
- rpl1101: rpl1101delta (deletion, cell growth assay) PMID:37787768
- rpl401: rpl401delta (deletion, cell growth assay) PMID:37787768
- art1: art1delta (deletion, cell growth assay) PMID:37787768
- pht1: pht1delta (deletion, cell growth assay) PMID:37787768
- met6: met6delta (deletion, cell growth assay) PMID:37787768
- SPOM_SPAC1039.04: SPAC1039.04delta (deletion, cell growth assay) PMID:37787768
- nbl1: nbl1delta (deletion, cell growth assay) PMID:37787768
- pac4: pac4delta (deletion, cell growth assay) PMID:37787768
- hom6: hom6delta (deletion, cell growth assay) PMID:37787768
- SPOM_SPAC694.03: SPAC694.03delta (deletion, cell growth assay) PMID:37787768
- tah18: tah18delta (deletion, cell growth assay) PMID:37787768
- ubi4: ubi4delta (deletion, cell growth assay) PMID:37787768
- duo1: duo1delta (deletion, cell growth assay) PMID:37787768
- erp5: erp5delta (deletion, cell growth assay) PMID:37787768
- slr1: slr1delta (deletion, cell growth assay) PMID:37787768
- SPOM_SPAC1F12.10C: SPAC1F12.10cdelta (deletion, cell growth assay) PMID:37787768
- ada2 (SAGA complex subunit Ada2): ada2delta (deletion, cell growth assay) PMID:37787768
- rpl2002: rpl2002delta (deletion, cell growth assay) PMID:37787768
- pabp: pabpdelta (deletion, cell growth assay) PMID:37787768
- ear1: ear1delta (deletion, cell growth assay) PMID:37787768
- arg12 (argininosuccinate synthase): arg12delta (deletion, cell growth assay) PMID:37787768
- msa1 (RNA-binding protein Msa1): msa1delta (deletion, cell growth assay) PMID:37787768
- arg41: arg41delta (deletion, cell growth assay) PMID:37787768
- vps26: vps26delta (deletion, cell growth assay) PMID:37787768
- rqh1: rqh1delta (deletion, cell growth assay) PMID:37787768
- mtx1: mtx1delta (deletion, cell growth assay) PMID:37787768
- blt1: blt1delta (deletion, cell growth assay) PMID:37787768
- atg1801: atg1801delta (deletion, cell growth assay) PMID:37787768
- dmc1: dmc1delta (deletion, cell growth assay) PMID:37787768
- vac7: vac7delta (deletion, cell growth assay) PMID:37787768
- chr4: chr4delta (deletion, cell growth assay) PMID:37787768
- mpr1: mpr1delta (deletion, cell growth assay) PMID:37787768
- alg12: alg12delta (deletion, cell growth assay) PMID:37787768
- fft3: fft3delta (deletion, cell growth assay) PMID:37787768
- ppk18: ppk18delta (deletion, cell growth assay) PMID:37787768
- rng8: rng8delta (deletion, cell growth assay) PMID:37787768
- dis32: dis32delta (deletion, cell growth assay) PMID:37787768
- meu32: meu32delta (deletion, cell growth assay) PMID:37787768
- rsa1: rsa1delta (deletion, cell growth assay) PMID:37787768
- erg5: erg5delta (deletion, cell growth assay) PMID:37787768
- nrf1: vtc1delta (deletion, cell growth assay) PMID:37787768
- ilv3: ilv3delta (deletion, cell growth assay) PMID:37787768
- osh2: osh2delta (deletion, cell growth assay) PMID:37787768
- SPOM_SPCC306.11: SPCC306.11delta (deletion, cell growth assay) PMID:37787768
- isu1: isu1delta (deletion, cell growth assay) PMID:37787768
- mpn1: mpn1delta (deletion, cell growth assay) PMID:37787768
- pdi5: pdi5delta (deletion, cell growth assay) PMID:37787768
- his3: his3delta (deletion, cell growth assay) PMID:37787768
- get4: get4delta (deletion, cell growth assay) PMID:37787768
- ypt71: ypt71delta (deletion, cell growth assay) PMID:37787768
- scd2: scd2delta (deletion, cell growth assay) PMID:37787768
- dhm2: dhm2delta (deletion, cell growth assay) PMID:37787768
- dph4: dph4delta (deletion, cell growth assay) PMID:37787768
- tup12 (transcriptional corepressor Tup12): tup12delta (deletion, cell growth assay) PMID:37787768
- gld1: gld1delta (deletion, cell growth assay) PMID:37787768
- ppr5 (PPR repeat-containing protein Ppr5): ppr5delta (deletion, cell growth assay) PMID:37787768
- mug57: mug57delta (deletion, cell growth assay) PMID:37787768
- sde2: sde2delta (deletion, cell growth assay) PMID:37787768
- fit1: fit1delta (deletion, cell growth assay) PMID:37787768
- SPOM_SPAC30D11.14C: SPAC30D11.14cdelta (deletion, cell growth assay) PMID:37787768
- rdp1: rdp1delta (deletion, cell growth assay) PMID:37787768
- mpg2: mpg2delta (deletion, cell growth assay) PMID:37787768
- zrg17: zrg17delta (deletion, cell growth assay) PMID:37787768
- ath1: ath1delta (deletion, cell growth assay) PMID:37787768
- SPOM_SPAC4H3.01: SPAC4H3.01delta (deletion, cell growth assay) PMID:37787768
- pan6: pan6delta (deletion, cell growth assay) PMID:37787768
- cyb502: cyb502delta (deletion, cell growth assay) PMID:37787768
- coq4: coq4delta (deletion, cell growth assay) PMID:37787768
- yps1: yps1delta (deletion, cell growth assay) PMID:37787768
- mms1: mms1delta (deletion, cell growth assay) PMID:37787768
- sre1: sre1delta (deletion, cell growth assay) PMID:37787768
- nup132: nup132delta (deletion, cell growth assay) PMID:37787768
- sif3: sif3delta (deletion, cell growth assay) PMID:37787768
- git5: git5delta (deletion, cell growth assay) PMID:37787768
- svf1: svf1delta (deletion, cell growth assay) PMID:37787768
- rav1: rav1delta (deletion, cell growth assay) PMID:37787768
- meu7: meu7delta (deletion, cell growth assay) PMID:37787768
- sin1: sin1delta (deletion, cell growth assay) PMID:37787768
- tra1: tra1delta (deletion, cell growth assay) PMID:37787768
- alp31: alp31delta (deletion, cell growth assay) PMID:37787768
- dpc13: dpc13delta (deletion, cell growth assay) PMID:37787768
- ngg1: ngg1delta (deletion, cell growth assay) PMID:37787768
- for3: for3delta (deletion, cell growth assay) PMID:37787768
- sua1 (sulfate adenylyltransferase): sua1delta (deletion, cell growth assay) PMID:37787768
- mek1 (meiosis-specific serine/threonine protein kinase): mek1delta (deletion, cell growth assay) PMID:37787768
- SPOM_SPCC1672.09: SPCC1672.09delta (deletion, cell growth assay) PMID:37787768
- tip1: tip1delta (deletion, cell growth assay) PMID:37787768

Phenotype: sensitive to amorolfine
A phenotype observed in the vegetative growth phase of the life cycle in which cells show increased sensitivity to amorolfine. Cells stop growing (and may die) at a concentration of amorolfine that allows wild type cells to grow.
Identifier: FYPO:0009067
Synonyms: hypersensitive to amorolfine; sensitive to amorolfine during vegetative growth
Parent terms: is a increased sensitivity to chemical during vegetative growth
